Phenotype: abnormal escape behavior
Species: Xenopus tropicalis
Database: Xenbase phenotype annotations
Description: An anomaly in escape behavior.
Identifier: XPO:0141265

Genes whose perturbation gives this phenotype (1):
- hpse2 (heparanase 2 (inactive)): morpholino injection PMID:24691552
